Condylura cristata: curated Gene Ontology annotations
Source: UniProt-GOA
Evidence codes: ISS sequence or structural similarity

mitochondrial inner membrane (cellular component, GO:0005743)
- MT-CYB (Cytochrome b): located in, ISS
